# MAP3K9

Organism: Homo sapiens
Source: miEAA, miRTarBase mature

microRNAs (122):
- hsa-miR-152-3p
- hsa-miR-6771-5p
- hsa-miR-767-5p
- hsa-miR-3184-5p
- hsa-miR-371b-3p
- hsa-miR-423-5p
- hsa-miR-1287-5p
- hsa-miR-548b-3p
- hsa-miR-4695-3p
- hsa-miR-603
- hsa-miR-642a-5p
- hsa-miR-3183
- hsa-miR-548as-3p
- hsa-miR-1247-5p
- hsa-miR-1183
- hsa-miR-6746-5p
- hsa-miR-3158-3p
- hsa-miR-548aa
- hsa-miR-1266-5p
- hsa-miR-205-5p
- hsa-miR-548ay-3p
- hsa-miR-3652
- hsa-miR-384
- hsa-miR-454-3p
- hsa-miR-19a-3p
- hsa-miR-4801
- hsa-miR-190b-5p
- hsa-miR-4742-3p
- hsa-miR-519e-5p
- hsa-miR-199a-5p
- hsa-miR-640
- hsa-miR-15a-3p
- hsa-miR-500a-5p
- hsa-miR-4693-5p
- hsa-miR-4290
- hsa-miR-4498
- hsa-miR-3133
- hsa-miR-6738-3p
- hsa-miR-218-5p
- hsa-miR-3666
- hsa-miR-3934-5p
- hsa-miR-4696
- hsa-miR-2276-5p
- hsa-miR-627-3p
- hsa-miR-130a-3p
- hsa-miR-4469
- hsa-miR-6738-5p
- hsa-miR-6734-5p
- hsa-miR-6836-3p
- hsa-miR-548at-3p
- hsa-miR-190a-5p
- hsa-miR-3124-3p
- hsa-miR-24-3p
- hsa-miR-4518
- hsa-miR-1914-3p
- hsa-miR-3130-3p
- hsa-miR-6799-5p
- hsa-miR-6851-5p
- hsa-miR-3689d
- hsa-miR-5194
- hsa-miR-148b-3p
- hsa-miR-125b-2-3p
- hsa-miR-762
- hsa-miR-4492
- hsa-miR-374a-3p
- hsa-miR-548ap-3p
- hsa-miR-4430
- hsa-miR-17-5p
- hsa-miR-216b-3p
- hsa-miR-515-5p
- hsa-miR-6754-3p
- hsa-miR-5003-3p
- hsa-miR-4490
- hsa-miR-301a-3p
- hsa-miR-205-3p
- hsa-miR-455-5p
- hsa-miR-6791-3p
- hsa-miR-423-3p
- hsa-miR-490-3p
- hsa-miR-764
- hsa-miR-339-5p
- hsa-miR-6781-3p
- hsa-miR-6783-5p
- hsa-miR-148a-3p
- hsa-miR-4295
- hsa-miR-5088-5p
- hsa-miR-1825
- hsa-miR-377-3p
- hsa-miR-6769b-3p
- hsa-miR-199b-5p
- hsa-miR-130b-3p
- hsa-miR-651-3p
- hsa-miR-8084
- hsa-miR-5001-5p
- hsa-miR-6778-3p
- hsa-miR-6758-3p
- hsa-miR-361-5p
- hsa-miR-34a-5p
- hsa-miR-3925-5p
- hsa-miR-3919
- hsa-miR-4731-3p
- hsa-miR-6732-5p
- hsa-miR-301b-3p
- hsa-miR-5001-3p
- hsa-miR-6892-3p
- hsa-miR-6798-5p
- hsa-miR-1237-3p
- hsa-miR-4446-3p
- hsa-miR-4793-3p
- hsa-miR-188-5p
- hsa-miR-6868-3p
- hsa-miR-2682-3p
- hsa-miR-615-5p
- hsa-miR-8485
- hsa-miR-3685
- hsa-miR-19b-3p
- hsa-miR-548t-3p
- hsa-miR-1248
- hsa-miR-4723-3p
- hsa-miR-544a
- hsa-miR-6829-3p
- hsa-miR-5094
